Organism: Homo sapiens
Source: KEA3, mentha library
Content: binding partners from mentha

Interacting proteins (50):
TMEM17, SARNP, PDLIM1, ESR1, SEPTIN7, COX15, UBAP2, MAGOH, NTRK1, EIF4A3, CHORDC1, RAPGEF2, ZFYVE9, SNW1, SOX2, CTSD, TALDO1, ARRB2, TOMM20, GTSE1, CDK5, DIS3, CRY1, CDK1, EGFR,
SUB1, TOMM22, GORASP2, ARRB1, COPZ1, FBXO6, NOP56, SPATA1, TGOLN2, CDH1, TKT, SPEN, ALYREF, PRCC, CDC5L, CNTROB, CLTC, SH3GLB1, SOAT1, SEPTIN11, NINL, VDAC1, SOD1, COX17, BET1

Kinase: SCYL2 (SCY1 like pseudokinase 2)
